Transcription factor: ZBTB22 (zinc finger and BTB domain containing 22)
Species: Homo sapiens
Database: ChEA3 tissue library, adipose
Content: genes co-expressed with the factor in samples of this tissue

Co-expressed genes (300):
TMEM129, TPRA1, URM1, RIC8A, CHMP1A, B4GAT1, CCDC71, TMEM115, NFKBIL1, BORCS6, TAF6L, FPGS, MLF2, POMGNT2, UBL4A, FASTK, STX10, PUF60, ERI3, PSMD3, CDPF1, RUSF1, FAAP100, CDC34, ZNF768,
TOM1, ZNF784, TMEM187, DGCR2, TUSC1, COMMD5, SDHAF1, SMG5, LYPLA2, SIRT6, STRN4, NUDT16L1, MCRS1, TMEM250, MED29, CPTP, COPS7A, PTDSS2, IMPDH1, THAP11, PPP2R1A, YIPF2, MRPL28, BLOC1S4, VPS37D,
UBTD1, AKT1, FBXW9, PTPA, ZNF581, SPSB2, SARS2, COPE, DDA1, ZGPAT, CCDC106, TSEN34, GPR108, SLC25A11, PAOX, LRRC47, MUL1, NRL, PEX10, OPRL1, COQ8B, B3GALT6, UBL7, CUEDC2, SLC27A4,
HPS6, SCYL1, YIF1A, DOLK, B3GAT3, SLC39A3, SCAMP3, ABHD8, ADPRS, RCC1L, DOLPP1, TBCC, TSSC4, KPTN, CYB561D2, BSG, RAB40C, JTB, POP7, SAMD1, TUFM, DVL2, IKBKG, NELFB, PRKAR1B,
HDAC11, IRF2BP1, TRMT61A, RNF187, FAM234A, GFUS, ADCK5, MBD3, ABHD12, RPUSD1, ZNF787, PHLDA3, SLC61A1, NAGLU, HACL2, ANKRD24, TARBP2, ZNHIT2, DGCR6L, FAM32A, TMCO4, KIAA2013, PEX6, OAZ1, TADA3,
ZNF408, AP2S1, KEAP1, ALG12, ENTR1, CD320, TBCB, DNAJC5, SSR4P1, KLHDC3, MOGS, EVI5L, POLRMT, ADAMTS13, ITPA, USP5, PIERCE1, ZNF446, CCDC22, LRRC20, ZNF837, NLRX1, SH3BP5L, SURF4, CBX8,
SPHK2, ZNF524, STIMATE, DOHH, KLHL22, SLC38A10, POLG, UQCC4, NR2F6, MRM1, SMARCD3, C8orf82, BBLN, ZNF821, STK16, AIP, SLC25A38, RHBDL1, NOSIP, B4GALT2, NAXD, OGFR, TMEM79, MRPL38, RNF40,
NMT1, SNAP47, UBXN6, RER1, DPH2, STK11, ZNF579, PSMG3, BABAM1, PSMB5, MCRIP1, OXLD1, DDX49, CD2BP2, CUTA, ATG4B, NECAB3, SZRD1, SAC3D1, RFNG, PPP2R5D, TMUB1, CLTA, BCAT2, TMEM150A,
ZNF672, MPG, POMGNT1, SUMF2, GJD3, MRPL10, ZMYND19, VPS18, UBAC1, LSM4, CYB5D2, PARS2, RHOD, ATG4D, R3HCC1, SCAP, DAPK3, RING1, MIIP, NAT9, SLC66A1, FDX2, SCAND1, MRPL43, FKBPL,
UBE2J2, ABHD14A, SLC41A3, ELK1, ECSIT, AC004967.7, ADRM1, HMGCL, TMEM101, FAM53A, VPS25, PHPT1, PWWP2B, MAPK12, TMED1, DMPK, GPAA1, CORO1B, MYPOP, ENTPD6, HIRA, CRAT, TRAF7, TAB1, GIPC1,
DEAF1, ZFPL1, YIF1B, GEMIN7, DVL1, SIL1, ZBTB42, MAP2K2, TMEM161A, PACSIN3, LIN7B, TEX264, ABCB8, DPP3, MLST8, RBM42, RHBDD3, AJM1, VPS72, FAM89B, BOLA1, TOLLIP, GPR137, JMJD7, SELENOO,
ELP6, MTG2, WDR5, THAP8, DNPEP, RPP25L, SERF2, PHF23, SNRPN, SSNA1, ARMC6, B4GALT3, PGAP6, TIMM22, SNX17, NT5C, JAGN1, ELAC2, PANK4, DDX28, CCDC51, MRPS34, SEC13, EIF3G, CHLSN
